ZNF18 (zinc finger protein 18) (part 1 of 2)
Homo sapiens, GTRD 20.06

Method: at least one ChIP-seq meta-cluster of the factor in the promoter, -1000 to +100 bp from the transcription start site

Bound genes (5765):
MARS2, NF2, CHST15, AP005899.1, MLST8, RNFT1, SLC25A28, LINC01091, HSPA12A, ADD1, RNF185, DBR1, SRGAP3, HAGH, SLC15A4, SNF8, ARL1, SHLD2, ADPRS, UBE2D2, DCAF8-DT, PSMA3, WHAMM, TUBG1, TTC21B,
MTMR9, RPAP1, SYT14, SLC36A4, PTGES3, AL354892.1, TCHP, UBA5, PDE6D, ANAPC5, CPNE8, ENSG00000260430, RPL17, MTCO3P12, PIAS1, TXLNB, GLUD1, STAU2, ZNF609, PCNX4, INTS6-AS1, CIAO2B, ZNF181, SPG21, PSEN1,
LSM14A, DNAH2, WRN, ZNF337, ENSG00000256377, LARS1, DNAJC2, POLR2B, ANKRD17, SLC25A33, SHLD1, RPL41, ENSG00000273015, ENY2, LRCH3, SRP54, EWSAT1, LINC02482, REV1, LETM1, FAM117B, ASXL3, MRPL48, NCAM1-AS2, RAB2B,
BIVM, RB1, SEM1, ZBTB40, WASHC2C, AC007250.1, ENSG00000269961, ECT2, PTGES3L, NCOR2, YARS1, ENSG00000272721, TTC39A, C11orf68, HROB, ENSG00000247199, ZNF569, GOLGA1, CALU, SOAT1, FRMD4A, ANKRD40, SNORD95, IGF2BP3, NOL6,
AC135178.4, BIRC5, PXMP2, ENSG00000275011, RAE1, RHOT2, DTD2, RNF32, NF1, ENSG00000272195, POR, SH3KBP1, PRKDC, MRPL3, ADK, HEMK1, TNFRSF10B, IFT56, TMEM258, CGGBP1, SNORD50B, AC087190.2, RDUR, PRAME, BCL2L11,
AC087623.2, CMTR2, RGS5, SSC5D, PAX8-AS1, NONO, TXLNG, ENSG00000256861, DEDD, WDR46, JMJD1C, COMMD2, ENSG00000267140, MAPK14, ATF4, ITFG2-AS1, RNU1-1, SRCAP-AS1, EMX2OS, MMAB, ENSG00000240429, ZNF213-AS1, TPI1, URGCP, MAPKAP1,
FADS2, LINC01145, U2SURP-AS1, PDHB, OTUD7B, LINC02613, SUGT1, PRPSAP1, ZBTB39, MALT1, PFKM, ENSG00000159216, IFNAR1, CCDC7, NVL, ULK3, FRG1-DT, SUPV3L1, ZNF487, LRP10, SDE2, ENSG00000262651, AL118558.3, GOLM1, ENSG00000262879,
MSANTD2-AS1, SLC1A3, GMNN, AK3, RHOJ, SNX24, ATXN10, LTBR, STAT6, AC012485.1, EHMT1, MIR3166, AL121845.4, SLC25A37, RBM17, MTMR4, CFAP74, SEC61A1, MFSD11, NEDD9, NRDE2, PLCG1-AS1, UBQLN1-AS1, MAGI1, SLC36A1,
SAT1, DZANK1, ENSG00000270607, AGFG1, SMARCAD1, BACC1, TSPAN33, LOC729732, RNF14, C3orf38, OBSL1, SIRT3, FBN2, H3C10, PRDM4, ENSG00000233246, IPO7, CCDC88A, NCAPG, MIR3936HG, HNRNPDL, OAZ1, TAF1B, BRD9, PPT2-EGFL8,
LRRK1, KNTC1, NAV2, NDUFS8, MPC2, RFX1, C2orf42, SESN1, WDR45, RNU6-1201P, CATSPER2P1, GSTP1, PPIF, SPACA5, ENSG00000228175, CHMP4B, PAK1IP1, ENSG00000259441, ZDHHC17, SLC16A5, DTD1, TMEM190, MNAT1, SPATA33, MID2,
MIR5087, ENSG00000197912, SNX10, AL160291.1, EXOG, CFAP45, MIR3689A, DNAJC30, CDK11B, AC124067.1, SETD2, ENSG00000232903, ZNF230, MIR3173, TNIP2, LOC100130612, AC140481.2, PTPRS, STAG1, DENND10, AC117394.2, KNSTRN, ENSG00000259132, SNIP1, RBM33-DT,
GET3, NDUFS4, PRR5, ELP2, PDPR2P, ENSG00000269921, NDUFS3, PPDPF, MAZ, ABL1, LIMS1, AXL, ENSG00000224086, MIR7974, ENSG00000272524, COMMD10, COG4, VPS26C, PPIAP46, MIR3928, SMARCB1, ENSG00000237126, ENSG00000276784, PIAS4, YTHDC2,
C10orf88, ZNF770, SMG5, SLC6A6, BMS1P4, ENDOV, CISD2, ZNF266, ENSG00000272869, ATG4C, ENSG00000269533, SLC12A9, LINC02093, WDR36, NOXA1, ZNF22-AS1, UBP1, ATP6V0E1, CCL4, TUBGCP6, C9orf163, EEF1D, ENSG00000233259, ENSG00000256407, MICB,
USP30, IQSEC1, SPG11, BTAF1, STX10, ELP3, CYB5R3, ZNF692, TRAPPC10, TNK2, PMEL, NACC2, VTI1B, ENSG00000269403, CLASRP, TIPARP, TSLIG1, LIN54, GCNT2, CWC15, SNHG33, COQ5, BAG2, AP004609.3, SUMO3,
TRIO, ZNF561, DHX37, AC008608.2, ZNF680, AGBL3, SMCO4, SPRY4, NSMCE2, RNF2, TBC1D31, DEPDC1B, ENSG00000235944, CCNL1, FN3K, BUD31, HEXD, CREB5, ZNF426-DT, THTPA, SNRPB, RPS19, FAM169BP, AKAP19, ZBED5-AS1,
HOXD11, ENSG00000272933, KMT2A, UBE2Q2P1, CDKL3, DDRGK1, VPS37A, THAP1, FBXL6, CYP20A1, IL6ST, TMEM168, ZNF674-AS1, ANTKMT, LOC124900275, UBC, ZNF576, MAP3K4-AS1, DDR1, RIPK2, RCN1, GCN1, LOC124901355, DNAH7, MRPL30,
ACBD5, TADA1, PUDP, ENAH, MIA3, FNIP1, LINC02387, ARID3B, IPO4, ECI1, LOC105375861, C1QL4, KIAA0319, NUMA1, UFD1-AS1, WDR74, ENSG00000255517, ADAMTS6, INKA2, TAB3, OCEL1, ADGRD1, ABHD14B, DAZAP1, ENSG00000235042,
ZCCHC4, SLC29A2, ZNF582, PA2G4, UBR4, LDLRAP1, SMARCAD1-DT, LOC105370103, SYNRG, AC008403.3, COX19, SELENOOLP, ADGRL3, SMIM12, DDHD2, PSMC3IP, RNA5SP493, RITA1, MAFTRR, ZMYND12, CUL1, FENDRR, NEMP1, MIR4522, ARPP19,
LINC01194, RAP2B, DRC9, ENSG00000262633, MRNIP-DT, MSL2, ENSG00000233797, RPL10A, MARCHF2, IFT74, AC093512.1, AC245014.3, ABT1, CCT6P3, RC3H1, ANKRD23, PDCD6, ENSG00000277112, ZSCAN32, FALEC, SUGT1-DT, ZNF350, AC099786.3, SRI, ENSG00000237945,
PSMC1, TIMM9, CCDC18, TMEM126A, SAT1-DT, ID2-AS1, TRMT2B, SNHG8, LPGAT1-AS1, AL360181.4, NOA1, MAN2A1, GORASP2, ZNF107, SERTAD1, EPC1-AS1, COPS8, LNC-LBCS, AMER1, SNORD55, SAR1B, TACO1, CHURC1-FNTB, COPS6, FAM131B-AS2,
GTF2H2C, EXOSC7, NDUFS2, POLE, UTP14A, GOSR2, HCG25, ENSG00000275294, PJVK, AC009127.1, NDFIP2, RBM28, ACAD11, MLLT3, ZNF718, DNAJC7, KANK2, CCND3, KBTBD11-OT1, AC092171.4, ATP1A1-AS1, AC004832.4, LINC01569, COA6-AS1, CEP290,
TIAM2, JPH2, TENM4, ZCRB1, SMARCC1, SPIDR, ENSG00000258072, NBPF11, TPM4, SRP14-DT, KDM5A, SOD2, LRRC51, ICA1L, SLC24A1, AL356488.2, AC100835.1, MT-TY, SREK1IP1, ENSG00000275406, AC079305.1, APOLTP, ZFHX2, RBM26-AS1, SNTB2,
EPHA5, RUVBL1, ZFP36L1, NCOA3, ZNF263, UQCRH, ENSG00000261348, NPLOC4, EIF3H, LRRC49, AC092807.3, RIMOC1, ENSG00000250061, ENSG00000261459, ENOX2, ENSG00000258186, ATP5PB, AMHR2, OSTC, ZNF689, AP2B1, EXO1, RFT1, CENPF, ANKRD17-DT,
CSKMT, PVRIG, NCK1-DT, ZMPSTE24, NEAT1, NDUFB3, TEFM, YWHAE, AC078802.1, EPB41L4B, ADGRG1, MRPL53, DCUN1D1, ENSG00000261067, TBL1X, PMS2P4, ENSG00000272562, TSSK3, ENSG00000281501, CEP68, PHRF1, EIF1, ADPRM, FBXO42, ATG16L2,
IL18R1, ZC3H12A, PHIP, TMEM209, NDUFA7, ENSG00000235354, LMBRD2, AP001269.4, SMG1P1, TXN2, AL033528.2, NQO1-DT, SLBP, FNDC11, NIPBL, L2HGDH, HMGN2, UBL7, FBXO6, EPHA2, CYP51A1-AS1, ENSG00000197182, SVIL-AS1, TCP1, BAG4,
CDK12, GAPVD1, ENSG00000234509, CTNNB1, GLI3, FAM3C, ENSG00000278842, ENSG00000271991, AGAP1, ZSCAN2, TBX21, NOP16, THUMPD3-AS1, PLK4, SPPL2A, LINC02643, ENSG00000105793, ENSG00000283352, ISY1, ENSG00000230910, AAAS, GP6, EXOSC3, CYP51A1, PEBP1,
CCNO, NUTF2, SDHAP4, PRKAA1, CHMP1A, STK10, UIMC1, SNHG16, CUTC, IPO13, COA3, PPID, UBB, TATDN1, ZNF250, KPNA3, FDXACB1, AAR2, YPEL3-DT, LINC00466, NFKBIL1, BIRC6, TMPOP2, ENSG00000233695, SPAG7,
NPL, STX16-NPEPL1, SLC66A2, AP001432.1, SKAP1, TMEM41B, ENSG00000279613, ZC3H13, BICD2, ZNF165, ENSG00000229291, TENT2, MRFAP1, ZC3H14, CDC20-DT, CROCCP2, NSMCE4A, LINC00339, ZNF195, ENSG00000223599, ZNF792, METTL9, AL671710.1, ENSG00000238063, BLCAP,
TMEM131, ITPKA, RHOC, GPATCH3, E2F8, UBE2G1, ATF6-DT, PTP4A2, ZNF767P, ATF7IP, AL049597.2, SLC45A2, PDXK, AEBP2, CCDC91, SDF4, PARP2, RIF1, SLC25A43, SKIC8, AKAP10, TMED7-TICAM2, METTL15, GPR3, KIF5B,
ENSG00000282996, ATG2A, ZNF471, ELOA, SP8, PMEPA1, SDHAF1, ENSG00000280046, RMDN3, BMP2K, NMUR1, ENO1-AS1, ERP29, RAB11FIP3, UBE2V1, SDCCAG8, PARP1, ADRA1D, DMKN, ENSG00000258325, RPS18, EFNB3, ARHGEF12, LOC124903667, ARGLU1,
LINC01210, SDCBP2-AS1, RNA5SP528, ZSCAN12, CDC25B, TMEM33, AKT2, B3GALT9, UNC5B-AS1, DAP, ITGA7, GTSE1, GAS5, STK3, GPR176, COXFA4L2, EFHB, GRAMD1A, RAB30, SOD1, ARID2, UBE4B, MYBBP1A, ARF3, COPE,
PCDH1, SLC35A4, ENSG00000254678, ENSG00000267191, DDX6, SLC71A3P, NAIF1, ZNF92, SMTN, KLHL20, HNRNPU, TSLIG3B, NR4A2, EMC4, ARID5B, LOC101926964, ATP7A, AC005410.2, ANKRD50, ANKRD11, PDHX, LOC124903852, MARCHF6-DT, MARCKS, PTPRK,
DNAJB13, CFAP298-TCP10L, CHEK2, EXOSC2, FYTTD1, RSRC1, GOLGA8B, AC016738.1, C10orf90, PPIL4, ZCWPW2, TSPAN10, LINC01549, TRIM68, GCC2-AS1, PARD6B, AL355482.1, ASAH2B, BMS1, NUF2, MIR5787, KLC2, FCHSD2, ENSG00000280440, ENSG00000260519,
PRKAR1B-AS1, SLC20A2, UMAD1, PLK2, NAXD, BOLA3, RNVU1-4, PUM2, PAPSS2, TP53I3, ATP2B4, TTC4, ENSG00000258384, ADAR, GLUD1P3, RFWD3, PSMD7, PCSK7, AC090607.5, ADCK2, CFLAR, DELE1, YPEL3, HIBADH, SNU13,
GATAD2A, RPL5, FGR, MIS18BP1, TWSG1, TPM1, AC009961.1, ENO1, GTF3C2, SNRPA1-DT, ENSG00000267002, CCT4, ARHGAP28, CCDC97, APOBEC3C, SNAPC4, VCPIP1, NOC3L, HSPA8, KHSRP, BRSK2, MYL12-AS1, SLC12A2-DT, PARVB, ENSG00000261423,
SERPINB9, TMEM116, R3HDM2-DT, AC096536.2, CCDC88C, ASNSD1, COPS2, TNRC18, H2AC4, ENSG00000255254, COASY, SYNJ2, UQCRFS1-DT, UBE2J1, DPY19L2P2, NOP56, RASGRP3, PTPN21, CRYGS, PCCB, BTNL12P, COQ8B, GGA1, ENSG00000231513, ABCD1,
HIST1H3B, ENSG00000233396, H4C13, ENSG00000260420, GPS2, MEX3C, TBX3, VPS36, YES1, DDX23, PITX1, FLJ46284, PNMT, ENSG00000267334, A1BG, SRXN1, ENSG00000272677, CACNB4, ENSG00000279491, CDKN1A, ACTG1, TRIM39, SNORA3A, ARPC4, C17orf75,
ENSG00000229766, DOP1A, P2RX4, MTND5P11, ENSG00000233836, RRM2B, OPN4, LOC124902860, H2BC8, NUP54, WHR1, TIMM50, PDF, SYT9-AS1, TCTN1, MIER1, GNAL, RUFY2, PHOSPHO2, PNMA8A, USP8, DICER1, ENSG00000258082, MYSM1, PSMB7,
RASAL1, ACVR2A, DYNLT5, ENSG00000271443, MVK, RAD50, C22orf39, HOMER2, TBC1D9B, AIG1, LAGE3, ENSG00000256966, CAPNS1, NDUFB2, TCP11L2, ANKLE2, FAHD1, ENSG00000258457, ENSG00000234816, PHF6, ENSG00000267321, EXOC2, ZNF396, LLGL2, VTA1,
ADGRG7, ZNF790-AS1, NRARP, IBTK, UNC45A, SLC35A1, CTDNEP1, A1BG-AS1, CAMK2B, PRPF39, RTN4R, ENSG00000248503, GSK3A, PTCD1, ADAM15, PPP1R3B, WDR24, FAM76A, BMP1, TCTN3, TMEM177, ABCA3, OTULIN-DT, PCCA, ADSS2,
MFSD1, ZNF596, ADCY6, NAA38, ALDOA, ABCB9, POLR2I, COX5B, AC015849.2, NYAP1, TBCD, ISY1-RAB43, ALG12, STPG2, KIN, SMAD4, CCDC137, ZNF319, LINC01411, ME2, MBTD1, HIVEP1, HDGF, ZNF475, PEX13,
MZT1, ENSG00000277142, MIR760, NUP133, ULBP1, SRRT, PCGF5, MT-CYB, PHLDB1, ELOVL7, DEGS1, WAPL, ENSG00000251161, DPP3, LINS1, FRG1, DAPK1, B3GALT1-AS1, TMEM100, CCBE1, SNX1, PPP1R15A, ANKRD36, PPFIA3, CD99L2,
ENSG00000270673, ENSG00000229582, UFL1, SFT2D1, MTF2, AL138831.2, ENSG00000255471, MN1, CHCHD2, SLC39A6, BLOC1S5-TXNDC5, PTPN1, ENSG00000273734, ENSG00000256825, ARMH3, CRY1, FHL1P1, FUT6, MBLAC2, AP3M1, IKZF5, ENSG00000244627, DALRD3, ENSG00000258017, USP14,
RIOK1, GDF15, HNRNPC, LINC01229, GORAB-AS1, HSPA1A, ZNF254, SPPL2B, COMMD6, B4GALT7, HERC3, SLAIN2, TXNL4A, TTLL12, ENSG00000235945, G6PC3, MAP3K10, PSMB5, RGMB, SLC39A13, PPP1R12C, ENSG00000225046, ENOPH1, FBXW8, SPIN3,
CDC42EP3, IBA57, FEN1, EHBP1, MED30, CPT2, RHNO1, MORN4, PIPOX, NARS1, ZFAND2A, ENSG00000251298, DTWD1, DNAJC11, GOLGA3, SH3BGRL3, NR1H2, TFRC, ZNF460, HLTF, NCBP1, GFM2, TMTC3, MIR5091, LDHB,
FAM241B, SLIT1, CKAP2-DT, HADHA, DRG2, ENSG00000224093, EIF4EBP2, TDRD7, TMC6, ABCF2, PKN3, RPS4XP16, B3GALNT2, ENSG00000251569, HJV, PRR3, COL1A1, NFXL1, ZNF383, APOBEC3D, LZTS2, BBS1, EMD, AC245052.1, CFL1P1,
AP000547.3, LTBP4, H2BC16P, INO80E, BMPR1B, DDX18, ZNF669, CEP57L1, CSTF3, GABARAPL2, RPS6KC1, RNF20, ENSG00000255439, TIMM44, PSMC3, MTREX, MIX23, TMEM237, CTNNA1, TIGD1, ERLIN2, TOMM5, ADCY3, PCGF6, LINC02175,
VKORC1, EIF4A2, MIR762HG, XPO5, IER2, CAPZB, MRPL4, KAT5, CUEDC2, EDARADD, LRRC32, FAM227B, RNU2-63P, DDX19B, DMTF1, PTPN23-DT, SCMH1-DT, UBR5, SCARB1, BTBD9, CTBP1, SCO1, CEP19, MAML3, ZNF627,
MANEA-DT, CES2, ING1, AGPS-DT, KIF1B, EXOC7, MIR1302-3, ENSG00000230337, FAM187A, LATS2, LAMP1, SRSF9, GATAD2B, SLC25A25, ZNF527, EPM2A-DT, CREB1, DZIP3, MT-TA, FBXW4, STAG1-DT, TRIM37, ENSG00000265313, INTS10, GUK1,
GPR161, F3, RAB27A, MRPL46, MOB1A, AP001160.3, ANKRD55-AS1, ATL3, FXR1, AP5S1, LINC01750, PSMC2, THOC2, FMC1, UBXN7-AS1, LINC00200, PSMD3, ANKZF1, S100A2, ARIH1, ATP5F1A, ENSG00000280575, TLE6, SLX9, NSD3,
GPC6, MT-ND2, PPP1CC, AC018761.2, SMC4, SEPTIN7P11, ZNF546, RNU2-37P, PSMD6, SCP2, LINC02476, ENSG00000225138, RAB5A, GPR137, ZKSCAN1, EDRF1, MSX1, PTDSS2, AIMP2, SCG5, RFX2, HEXIM2, VWA8-AS1, LINC02909, OXCT1,
TBCB, RPUSD2, INO80B, AQR, SH3BP4, ITFG2, LONP1, KHDC4, LINC01010, NMNAT1, RAB1A, TRIM15, PRR7, BRWD1, TAB1, MECOM, ENSG00000267228, SENP6, PALB2, EIF3D, ANKFY1, NAE1, ZNF473, TRPC2, SAT2,
EIF5, AC096920.1, TRIP10, JUNB, RNF150, ACYP2, MYL6, IQCH-AS1, RPLP0, MYO10, DRAP1, H4C11, TNFRSF8, AC104662.2, FARS2, ENSG00000272259, AKT3, NDUFAF1, AP000821.1, ENSG00000278050, SEC62, TACC3, DPP8, COCH, TIPIN,
MLEC, ENSG00000267340, PITHD1, BRD4, ZNF594, TERF1, PRRG2, LGMN, EPSTI1, SGF29, ENSG00000273720, FRMD5, LOC107984643, WDR77, OGT, PLD1, DEAF1, MRPS11, GLTC1, ENSG00000273345, MYLIP, HAUS7, ZNF326, AHI1-DT, POT1,
NDUFB1, SZRD1, SLC25A36, MAF1, XKR9, CFAP298, AP001267.1, ACOX1, PARP3, RMRP, COA6, SPI1, YAE1-DT, ADSL, MIR3689F, CLK1, PLAGL2, AC013394.1, RRAGC-DT, PLXDC1, ADAP2, ATP5MC1, CCL28, SUCLA2, ITCH,
KCMF1, PBLD, SKA3, APLF, PAM, H4C2, ZC3H4, GREM2, ENSG00000280351, EIF1AD, CDC20, CPLANE2, NFIX, PRKCZ, TAF13, ENSG00000258529, RDM1P5, YWHAZ, ZNF608, BUD13, ZNF778-DT, LACTB2-AS1, GPHA2, LARP1, NSUN5,
ZNF48, CRELD2, TMEM184C, AC009133.2, MRPL34, SETD5, AC020765.2, PLCH1, SLC7A7, LRP6, SGPP1, GNPAT, ATG4A, ASF1B, ENSG00000223768, RPL36, RNU6-9, AC005614.1, ZNF236, MTCH1, ARPC5, CAMK1G, EXOC4, POLR2C, USP36,
JAK1, TM6SF1, NDFIP2-AS1, DONSON, TSACC, ZNF45, EIF3J, ZNF850, ANKRD66, CDKL1, IFIH1, TMEM72, TEX9, PNPLA8, AC009403.2, ZBTB35, ALDH1A2, MAP3K20, DNAJC9, LOC122526780, DUSP6, KLKP1, AL158817.1, RFFL, RNVU1-3,
ABITRAM, RPL36A, ATP8A1, ENSG00000228242, RNU6-85P, GRK4, ENSG00000269026, ATP6V1G1, RTTN, USP3, AL139099.4, RNU6-362P, WWTR1, PHAX, DPY19L3, NAPEPLD, IMMP1L, TAX1BP1-AS1, MYL6B-AS1, EEF1A1P23, ENSG00000262001, hsa-mir-423, DDX49, ENSG00000267642, DDIT4,
ENSG00000197536, ZNF584, CTU2, RHOBTB3, FRA10AC1, SHROOM1, NUB1, LZIC, NDUFAF2, TRIM24, CBLL1-AS1, CRBN, PIGL, COL6A1, RBM42, ELP5, TFIP11, TIAM1, PGBD2, ENSG00000244879, HNRNPA1P49, ZNF280D, PHF10, INO80C, WDR5B-DT,
AP5M1, SNAI3-AS1, EXOC5, LGALS8, SNX13, KBTBD6-DT, HTRA2, ENSG00000158169, TM9SF1, RPS29, ZNF786, ZDHHC4, PLEKHA3, ZNF621, HGH1, NDE1, APBB1IP, AP3M2, TLE1, RNVU1-28, ABHD16A, SLC3A2, AC092944.1, AGK, PTGR3,
IL20RA, AL049796.1, TMED5, TRMU, PDCD2L, HAUS4, ENSG00000257252, RPL37A-DT, ZBED6, NME6, PDE3B, SCAND3-AS1, RRP7BP, CAMTA2, ENSG00000271855, RHBDD1, ARHGEF15, MUTYH, CNOT1, UBE2V2, FRAS1, MCRIP2, KNOP1, IL23R, AC008825.1,
FAM21EP, TBC1D16, TLE4, TM9SF3, RNU6-953P, PIGG, TCF25, WNT8A, REPS1, ZNF518A, CPOX, SLCO5A1-AS1, FBXO31, RERE, GPRC5C, UGDH-AS1, SNAP23, JRK, API5, SS18, ENSG00000254518, MED22, TK2, MAK16, SUSD1,
B3GNT2, SHBG, GNPDA1, AC100871.2, SECISBP2, LARP1B, C17orf67, GLCE, KIAA0586, PIK3CB, G0S2, LYL1, RBM27-POU4F3, ERCC6L2-AS1, AL592431.1, DYNC1I2, TLK1, CCN2, PAXIP1, SOCS2, FO704657.1, AP3D1, RPL31, AFG3L2, NDUFB4,
SSR4P1, C3orf49, COPG1, AC116021.1, SUGT1P1, SPIRE2, USP42, ENSG00000174840, FAM110C, ENSG00000250938, FOXB1, ZNF138, FOXN2, BCKDHB, SLC37A3, ALKBH2, SAMD10, BORA, CEBPZOS, TMEM134, AFF4-DT, FKBPL, MED18, H4C4, TIMMDC1,
RNF19A, NLE1, BOLA1, ZRANB2-DT, PSMG3-AS1, NR2F1, BYSL, TRNAU1AP, DNTTIP2, MFF-DT, COX10-DT, TOP3B, DDX55, RPP21, SLC22A23, ANKRD52, CD46, EXOSC6, ENSG00000282508, KLLN, ARID1A, ENSG00000230658, SUPT16H, ENSG00000227014, UBAC1,
STK16, GNAI2, CEMP1, RPS15P9, METAP1D, MGME1, MED13, TTC28, MPRIP, ZNF398, USP39, SSBP1, SLC1A5, AC120024.1, NFAT5, NRDC, TRAPPC4, USP46, ENSG00000224311, FOXJ3, AC078846.1, PCSK6-AS1, HSP90AA1, EIF3E, G3BP1,
RFC2, ADAMTS1, ALG10B, CSK, C11orf98, AL133551.1, POLG, DCK, LDB1, ZNF273, PLEKHG4, NUMBL, KCP, ENSG00000262728, NFKBIE, POGK, DEFB1, KAT6A, SCARNA16, DNAJA2-DT, ZNF606-AS1, TRABD, DNA2, ASB7, DUS2,
KIF20A, LINC02026, RNF213-AS1, PPP4R3A, CACTIN-AS1, ENSG00000214223, ESCO1, BAZ1A-AS1, FAXDC2, COL9A2, ZSCAN16-AS1, PFKFB3, KIAA1586, NBR1, FDXR, TUBA1C, BTBD1, PDGFB, TAF1, LPIN2, SMARCD3, RPL17-C18orf32, SUDS3, HCG9, SCAMP5,
AC087752.3, ENC1, NIP7, ENSG00000063587, CEP89, CUL5, ENSG00000228801, TUT7, ZC3H7A, DNAJA2, BCL2L1, DVL1, RNY3P11, PGAM1P5, ZC3H6, LARP4, DHX8, ANO8, HSPG2, SDC4, CFAP68, KLHL21, ENSG00000226864, RBM26, APOO,
MIR3613, DPY19L2P3, ZNF217, GRIN2A, ZBTB6, DHFR2, BCL11B, ENSG00000259953, MAP1LC3B, RPS6KB2, AC243965.2, SNX30, VPS4B, ZNF37A, KCNK5, RUBCN, MIR933, SLC27A6, PRKRA, KBTBD6, PAFAH2, NRF1, MTR, MTERF2, MED17,
LYRM7, TFR2, KDM4A, ATR, ARFGAP3, SAMD9, CHD9, AL592295.4, ZNF641, DYNLT2, DYNLT1, PIGS, RNF216, AL355001.2, GTF3C3, FRS3, ZNF207, TLCD1, ABCC11, RPS4X, MEF2D, TIMM13, TXNDC11, DMXL1, PLEKHJ1,
HACD3, FSIP1, MTHFD2L, PCMTD1, RFC3, AC002310.4, ASCC3, ITSN1, ENSG00000255104, SLC25A48, FIRRE, DDX39A, HHEX, SGK1, VMA22, COL6A4P1, LAMTOR5-AS1, MED1, LUC7L3, QSER1, PCAT19, PSMA7, ZNF225, CBLL1, AC092849.2,
ENSG00000181222, DISC1, POLB, SNX25, WSCD1, CD5, LRRC59, RNASEH2A, BCL2L13, KMT2C, AC134682.1, YARS2, ERI1, TNFRSF10B-AS1, RPL38, PACSIN2, THOC7, TLE1-DT, SEC23A-AS1, TOB1-AS1, RPS19BP1, CTDP1, ZNF426, CHST10, OAZ3,
ECHDC3, HNRNPUL1, RAPGEFL1, FABP5P3, LRP4-AS1, ASPH, DGKZ, ZNF827, ARLNC1, NDUFAF3, COP1, IKBKG, RAB7A, PMS2P3, ZNF500, RBM34, LTAP1, KBTBD3, LYPLAL1-DT, PTPN7, SRFBP1, ZFAND1, NFKBIZ, FH, EIF2B3,
XXYLT1, DMTF1-AS1, EOLA2, RPS11, NOX5, USB1, LINC02864, ADISSP, EPHA5-AS1, ENSG00000205534, ARFRP1, DXO, EIF4E, ST7L, AC080013.5, YTHDF3, ZC3H7B, RHBDD2, GIN1, H4C12, TRIB1, TAF1C, TAL1, CRTC3, CREBBP,
RAPGEF5, RBM41, NABP2, IGLV4-69, ALKBH5, ZHX1, RUSC1-AS1, MRM3, ENSG00000206828, CTNNA1-AS1, BLVRB, MAP3K5, SNORD26, DCAF16, ENSG00000261761, SEMA3F, DIAPH1, RBL1, CNPY3, NUCB2, TRIM41, NSA2, FAM107B, PCGF3, CBX7,
AC015912.3, TRIP13, MESP1, ZDHHC7, H1-4, RPP38-DT, SIMC1, CEP63, TTC12, STOML2, AC243585.2, RPL27A, BICRAL, ZSCAN10, MRPL51, PRELID3A, MRPS18B, TUBA1A, SMAP1, ZNF425, KCNJ5-AS1, UBAP2L, METAP1, RBM4B, BCOR,
ZFYVE1, ZBED5, RNU5F-1, CSPP1, PCBD2, EP400P1, STKLD1, FAM124A, VPS9D1, RNF115, GRB2, ENSG00000272525, MAFF, P4HA1, MIR3689D1, MYCBP2, SRP19, MTG1, SNHG21, ZNF875, PRDX2, ENSG00000242735, MEST, ITGB5, TUBA1B,
PDCD6IP, PPP1R10, BHLHE41, ZNF180, UBAC2, AC145207.2, ING2, ABCA17P, KANSL2, LSM8, CEACAM1, ENSG00000279329, ATG4B, LSM5, GABPA, BEND3, INSR, GTF3C5, EVL, MIR3689E, MTERF3, ZNF232-AS1, PPRC1, DNAJB4, EEFSEC,
TXNDC17, KCTD3, SLC7A5P1, ENSG00000254973, TSR2, GADD45GIP1, FSAF1, F2RL1, ITGA9, PSME3, ENSG00000203546, ARHGAP44-AS1, NRBP1, SOX2-OT, TARS2, ALG5, MRPL12, BLTP3B, MFN2, HCP5, ORAI3, DPY19L2P1, C15orf40, DICER1-AS1, FLNA,
DHX38, ENSG00000226435, NHLRC3, TDRKH, ENSG00000234233, MINDY1, MIR4259, AC145285.3, MAX, PARL, CCL27, PNP, PRICKLE1, ESRRA, ZBED8, LOC400622, SSBP2, EMC1, AMPD3, MTIF2, CALCRL, PCOLCE, ABHD14A-ACY1, ENSG00000140650, ANXA2,
ZDHHC6, ENSG00000278009, ENSG00000250562, NCK1, TPTEP1, RABGEF1, AC024592.1, AL807752.2, DPYSL3, DNAJB1, DBNL, MPPE1, EDF1, DEF8, MLX, TRAPPC5, ENSG00000225264, AC008906.2, S100A11, ATP5PF, RNF216P1, AC015802.4, MARCHF7, RC3H1-DT, SMYD4,
ENSG00000265257, PPM1D, SENP5, VMA12, RNF121, POLH, ZBTB21, B4GALT6, SIRT4, ECHDC2, TBL3, TCP10L3, ZNF582-DT, ENSG00000245958, PIAS3, ENSG00000279198, FOXK2, ENSG00000224786, RANBP9, LOC100507336, AC134349.1, ATP5MG, IQANK1, ENSG00000230284, TMED4,
PRM3, VMA21, ANG, REXO1, SNRNP40, AGBL5, PARN, GDF9, AL034428.1, C4orf46, SNX4, AC097532.2, FAM13B, RDX, AC008507.2, ATXN2L, SVIL, ENSG00000225511, USP1, DCAF11, TOE1, TAF1A-AS1, LINC01029, MCM4, NDUFC2,
ENSG00000272822, SRSF11, NOTUM, GPATCH2L, ANKAR, EXTL3-AS1, PRECSIT, MTRFR, WDR81, SLC60A2-DT, ARL8B, ETV2, RCOR3, HRK, GLYR1, ADGRL1-AS1, MIR4515, RAB38, LINC02984, H1-0, TRIM27, CILK1, ZHX1-C8orf76, VGLL3, PARD3B,
PHF3, SEC13, PPP6R1, CTNNBIP1, GFOD1, TUBA4A, WDTC1, ADD3, ENSG00000262481, LOC124903629, HLA-DMA, SUN1, PPM1N, ZNF382, TXNL1, ENSG00000241990, RPL14, PROSER2, LRRC75A, HMGN1, PLCG1, PDXDC1, SNRPD1, ID2, PCOLCE2,
ENSG00000230216, ENSG00000203363, SAAL1, PIK3CD, AP001619.1, CENPS, PSMD10, AC091045.1, PSMD13, PIWIL4, SNRNP27, WWP2, STXBP3, ZNF85, FBXL9P, ENSG00000227398, LOC100996437, BICC1, FMC1-LUC7L2, UBE2J2, ZFYVE16, ANKRD16, ULK1, VAMP3, EIF2AK2,
ENSG00000188002, PTPN9, ENSG00000280987, RPS9, ENSG00000266865, RPA3, CCNT1, KIF15, THEM6, DNAJC9-AS1, LIN7C, CREBZF, BEAN1, ENSG00000267699, FEM1C, BRF2, TFAP2A, JPX, SLC16A6, TMC7, URGCP-MRPS24, ENSG00000280331, BAIAP2, DGKE, ZNF268,
G2E3, PDLIM7, ENSG00000225975, AL109945.1, ENSG00000258957, IDH1, GBA1, NDST4, VHL, SPEN, CCNT2, ZNF174, ARPC4-TTLL3, ANO10, GDF5, CDC27, BRCA1, GFER, PBX1, ZNF852, IFT74-AS1, ENSG00000273249, CSTF3-DT, PPCS, HES1,
STMP1, DMAC2L, SNX5, RNU6-495P, NDRG4, TRMT1, DHRS4L2, SIRT1, HMX3, KIAA1328, AC006441.1, ENTPD1-AS1, THUMPD2, GPR17, LRRC41, PLEKHG2, SLC30A5, LOC100419318, TSTD2, AP3S1, KLHDC9, SNHG29, AC051619.8, CCDC194, RN7SL525P,
ZBTB45, DENR, SAE1, DGAT1, PPP1R37, JDP2, DDB1, SEC14L1, PTEN, ENSG00000273217, PGAP4, ABHD12, EPHA7, ENSG00000276496, COPB2-DT, RPL18A, CCDC163, SNHG32, LPCAT1, H2AC8, LINC02432, CTSC, ZNF572, AC068724.1, ENSG00000283117,
RPL3, GOLGB1, AHRR, POLE2, ELL3, ZNF780A, GRB10, NUDCD1, TAF15, PGF, SLC7A5, RICTOR, SNHG12, ENSG00000265342, FBXO41, HUS1, FBXL3, ZNF501, CHD1, ZER1, ENSG00000244153, NXT1, ETV3, PLXNB3, DGKA,
ACAT1, CMTR1, ZNF536, SMARCD2, H2AZ1, HOXB-AS3, VAMP2, METTL2A, AC004771.3, ENSG00000283563, MIR3190, E2F3, RAB2A, ENSG00000280187, MT-ATP6, ENSG00000273272, RRP15, Z82244.2, PPIP5K2, HNRNPA0, SLC39A3, NOP10, STAG3L4, CLDN14-AS1, ENSG00000236269,
ENSG00000260572, LOC105375070, ENSG00000196951, APOOL, RUSC1, PRMT9, RBM47, ABCB10, AC011815.1, VPS33A, WSB1, RAB18, ENSG00000148362, RAP2C, DCUN1D4, CIDECP1, GRK6, INPPL1, AL023881.1, LIPT2-AS1, ANKS1B, RPPH1, ENSG00000275038, RESF1, CIPC,
RNU6-435P, ZNF567, TMEM44, MIB2, TNFAIP3, HM13, AC004771.4, LOC100288637, CLTA, MIDN, LENG9, ZNF385A, ENSG00000100101, LINC02980, GOT2, LEMD3, REXO2, KLF9, KLC1, TANK, ENSG00000203761, APEH, PIK3AP1, SNORD42B, RPL23A,
ENSG00000227671, ENSG00000225506, HSPA1B, SRSF1, ENSG00000261832, ZNF341-AS1, SH2D6, NCAPD2, ENSG00000265008, SMG1P3, ZNF516-AS1, QRICH1, C10orf143, ARHGAP11B-DT, ENSG00000279799, ENSG00000253852, VANGL1, XRCC2, EPN3, AMOTL2, AL357033.3, LUC7L, LEF1, GALK2, SSNA1,
RABEPK, YAP1, IKBKB-DT, MIEF1, BEAN1-AS1, ACOT8, LINC01778, TMEM267, RPL6, ZCWPW1, POLG-DT, OGFOD3, CAV1, RHOA, RNASEH2C, DDX1, WRAP53, PDIA4, MRNIP, TMEM179, ZNF25, DLC1, ENSG00000272192, BUD23, NAXE,
GTF3C6, TBX6, ENSG00000258924, YTHDF2, WASL, DHDDS, ARPC3, CAMK2D, SNX30-DT, CLDN1, MIR4638, ENSG00000256591, SF3A1, DPH7, ZNF474, ERGIC2, ENSG00000262583, AMD1, ABCA11P, ZNF235, MCU, CCDC22, AC069185.1, UBAC2-AS1, PAIP1,
PSMD14, LIPT2, RAN, GCFC2, STT3A, GLB1L, ANGPTL6, CFAP418, SAMD13, BX323046.1, ENSG00000249494, ENSG00000187172, GCDH, KAT14, PLPBP, BARX2, BRF1, B4GALT4, ZNF337-AS1, PSMG2, ENSG00000264668, ARFGAP2, MYADM, PNKD, H2AC16,
MRPL57, PPM1A, ZNF236-DT, GHITM, MARCHF8, GGNBP2, PPP3CC, GLIS3, P3H2, TMEM87B, PLEKHM3, ERCC1, DDX39B, CYC1, COX15, ENSG00000279119, MMEL1, ZCCHC17, AP1G1, TRAPPC12, CRKL, ZNF430, DDX54, TOPORS, SNRPB2,
SLC38A1, SNORD27, PHF19, CHAMP1, TATDN3, CYB5R4, CACYBP, EIF2D, NLGN2, ADNP, NME1, POM121C, PIDD1, ZNF276, LOC124905119, AC142472.1, KCNIP2, SEPTIN2, MYOM2, TMEM126B, CKAP2, AC008443.3, LOC101927702, STOML1, SIL1,
GPRC5A, AMH, KDM2B, ENSG00000248121, INSIG1-DT, CYBA, SYNPO2, ST6GALNAC2, AC055811.1, KRT18P12, TRGV7, RNF167, TADA3, ZNF681, PER1, CRABP2, GPBP1L1, ZRANB2, LLPH, SLC52A2, PPCDC, RPRD1A, HOXC5, AC113382.2, OSGEPL1-AS1,
PTK2, MRPS34, TMEM17, DNAJC19, ENSG00000215154, ENSG00000275198, MRPS31P5, ENSG00000186448, ALMS1, RTF1, RPS8, COPB1, RBM45, AL353771.1, MAN2B1, SEC31A, HUWE1, TSC22D1, CKAP5, VPS50, CEP20, TBX18, CD99P1, ETV4, ENSG00000235141,
PRIM2, OSTM1, KIAA1143, NFIB, LIMK1, RRP9, TMEM268, KAT6B, LMF1, BSPRY, FDFT1, CRPPA-AS1, SLC35H1, PSMD7-DT, BAIAP2-DT, ENSG00000260281, BCAP31, THAP9-AS1, ENSG00000269476, LPGAT1, JADE1, ENSG00000212127, LRRC75B, AC211476.2, ENSG00000260498,
EXOSC1, ANP32E, ZNF436-AS1, PXN-AS1, NKILA, MKLN1-AS, ADA, MAD1L1, DYNC2I2, RANBP1, SMAD3, MRPL44, TRIM4, DTNA, SNHG3, ENSG00000235072, MIR3913-1, ENSG00000278952, SLC35B3, ATF7IP2, ATP5F1C, ENSG00000239523, FUT1, MTRF1L, MATR3,
TCF3, ENSG00000233975, WARS1, PLK1, CINP, OSER1, CDCA8, USP40, STC2, HOXA3, KRT19, B3GALT4, ABRAXAS2, LOC101929609, SNHG20, KANSL1, AP001107.5, HACD2, ZNF202, ENSG00000273269, GGA3, ENSG00000259467, ENSG00000239985, BPI, ENOSF1,
AP001267.2, AMOTL1, SERTAD2, SLC7A2, METTL2B, WDR76, ZNF7, IFTAP, SLC75A1, PSMD11, UCKL1, CEP55, COQ6, HOMER1, ENSG00000227799, ZBTB9, MTMR12, ENSG00000277782, ZNF407, NFATC2, AJUBA, FBRS, HS6ST3, KIFC1, EMC6,
VWA8, BCAR1, SMU1, EPC1, USP48, POLR1C, STX8, NAALADL2, AC011474.2, GDI2, POLK, SIGIRR, CDHR2, RNU6-375P, ZNF436, SELENBP1, ENSG00000233937, VGLL4, CKAP4, MPP7, ZNF639, LYPLA2, C11orf71, TLCD3B, ZNF573,
CBR3-AS1, SPATA13, ZNF232, IKBKB, ENSG00000260219, ENSG00000225760, ENSG00000271040, AL354861.3, ANKRD13C-DT, RTL10, RMDN2, WDFY3, MIDEAS, RPS7, CCT7, FFAR2, UBTF, AK6, LYPLAL1, HARS1, PRPF39-DT, LTA4H, ZNF334, RGS10, TIAL1,
MEIOB, B4GALT1, DPCD, CRYGEP, ENSG00000267280, RHOQ, CDK17, CHID1, ENSG00000270876, RCOR1, PPIL6, ENSG00000279886, SATB2, ENSG00000227702, FBXO4, SMAD6, ANP32B, H2BC26, ELOVL1, ASIC1, SEC11A, SP4, ENSG00000260475, PLOD1, LRRC40,
AC084018.2, ZNF764, PSMD8, H2BC14, AL049780.2, GPATCH8, UBE2E1, RNPS1, ENSG00000275646, CENPO, ZNF674, MDH1B, ELMOD3, CORO1A, RTEL1, RUNX3, POLDIP2, YJU2, YAE1, TZMP1, OSR2, KLF6, PIGX, RGS7, MRPL58,
CDR2, ACADS, WNT1, CALB1, DUSP1, MRPS7, NUDT2, ABCC5-AS1, TMEM50A, RNU2-17P, SLC67A1, KEAP1, ERAL1, LINC03095, RFK, CACNA2D4, PPP2R5C, KIAA1671, PHF8, RBM6, CEP85, LRP12, INTS12, PDK2, ODC1,
TPGS2, LOC124904478, ZNF692-DT, MYO19, NFE2L2, GATA6-AS1, RBBP4, MMACHC, RNU6-92P, CYB5D2, LRIG3, GPN2, MED15, MELTF-AS1, PCM1, MRTO4, ENSG00000225422, UBE2I, ACAP3, DERL1, CCDC107, HTR3A, SOX5, RAP1GDS1, NFKBIA,
AC002470.1, ZKSCAN8, SNHG17, M6PR, ENSG00000254635, AIRIM, NFU1, FAM120AOS, HMGN3, SLC60A2, PRDM6-AS1, PSMG4, FBXO30, ENSG00000277524, PABPC1, RN7SL521P, TMEM79, RAP2C-AS1, GTF3C2-AS2, BECN1, SLC9B1, RPL37A, ADAT2, SMIM26, NHSL1,
TEX30, ZNF260, KCTD15, SNORD59A, APBB3, NUP42, TIGD6, TBC1D24, EIF3F, ATAD2, DOCK8, HAPSTR1, CCDC159, HAPLN2, CYP4X1, CLPTM1L, TFPT, RBM25, FST, RNU6-230P, ACTR1A, ITGAM, ZNF778, HMGB1, FAM174C
